GO0045777 positive regulation of blood pressure
Homo sapiens, miEAA, miRWalk GO mature

microRNAs (11):
- hsa-miR-1-3p
- hsa-miR-103a-3p
- hsa-miR-124-3p
- hsa-miR-125b-5p
- hsa-miR-148b-3p
- hsa-miR-192-5p
- hsa-miR-215-5p
- hsa-miR-26b-5p
- hsa-miR-335-5p
- hsa-miR-378a-3p
- hsa-miR-9-5p
